Organism: Mus musculus
Source: Gene Ontology annotations
Aspect: biological process
Further genes annotated only to more specific terms: 769
Evidence codes: IDA direct assay; IMP mutant phenotype; ISO sequence orthology; ISS sequence or structural similarity

Genes annotated directly (3):
- Epm2a (epilepsy, progressive myoclonic epilepsy, type 2 gene alpha): acts upstream of or within, IMP PMID:18040046
- Bard1 (BRCA1 associated RING domain 1): involved in, ISS; ISO
- Ins2 (insulin II): acts upstream of or within, IDA PMID:12059784

Genes annotated directly: involved in, ISO (8):
- Bmp7 (bone morphogenetic protein 7)
- Mcm7 (minichromosome maintenance complex component 7)
- Phactr1 (phosphatase and actin regulator 1)
- Prkcd (protein kinase C, delta)
- Rad17 (RAD17 checkpoint clamp loader component)
- Rictor (RPTOR independent companion of MTOR, complex 2)
- Rptor (regulatory associated protein of MTOR, complex 1)
- Srpx2 (sushi-repeat-containing protein, X-linked 2)

GO term: regulation of phosphorylation
Any process that modulates the frequency, rate or extent of addition of phosphate groups into a molecule.
Identifier: GO:0042325
Parent terms: is a regulation of metabolic process
Regulates: regulates phosphorylation
Child terms with annotated genes: regulation of protein phosphorylation (718); negative regulation of phosphorylation (244); positive regulation of phosphorylation (478); regulation of kinase activity (394)
